noradrenergic neuron fate commitment
Rattus norvegicus, Gene Ontology annotations

The process in which the developmental fate of a cell becomes restricted such that it will develop into a noradrenergic neuron.

Identifier: GO:0003359
Synonyms: norepinephrine secreting neuron fate commitment
Parent terms: is a neuron fate commitment; part of noradrenergic neuron differentiation
Aspect: biological process
Evidence codes: IEA electronic annotation; ISO sequence orthology

Genes annotated directly (1):
- Ascl1 (achaete-scute family bHLH transcription factor 1): involved in, IEA; ISO
